GOBP_RESPONSE_TO_IRON_ION
Mus musculus, MSigDB 2026.2.Mm, GO biological process

response to iron ion

Exact source: GO:0010039

Members (33):
Slc25a39 Bmp6 Mdm2 Drd2 Hamp Aco1 Hif1a Slc11a2 B2m Bcl2 Becn1 Lct Casp6 Tfap2a Ireb2 Abat Trf Pdx1 Ccnd1 Ccnb1 Hfe Cybrd1 Tfr2 Snca Alad
Cyp1a1 Atg5 Fxn Hamp2 Tfrc Cpox Slc6a3 Lcn2
